P-type ion transporter activity
Drosophila melanogaster, Gene Ontology annotations

Enables the transfer of a solute or solutes from one side of a membrane to the other according to the reaction: ATP + H2O = ADP + phosphate, to directly drive the transport of ions across a membrane. The reaction is characterized by the transient formation of a high-energy aspartyl-phosphoryl-enzyme intermediate.

Identifier: GO:0015662
Synonyms: ATPase activity, coupled to transmembrane movement of ions, phosphorylative mechanism; P-type ATPase activity
Parent terms: is a P-type transmembrane transporter activity
Child terms with annotated genes: P-type calcium transporter activity (3); P-type sodium transporter activity (2); P-type potassium transmembrane transporter activity (2); P-type magnesium transporter activity (1); P-type monovalent copper transporter activity (1); P-type manganese transporter activity (1)
Aspect: molecular function
Evidence codes: IEA electronic annotation

Genes annotated directly (1):
- anne (anne boleyn): enables, IEA

Further genes annotated to more specific terms (7):
- PMCA (plasma membrane calcium ATPase)
- ATP7 (ATP7)
- SERCA (Sarco/endoplasmic reticulum Ca(2+)-ATPase)
- Atpalpha (Na pump alpha subunit)
- SPoCk (Secretory Pathway Calcium atpase)
- JYalpha (JYalpha)
- l(2)k05819 (lethal (2) k05819)
